Organism: Drosophila melanogaster
Source: Gene Ontology annotations
Aspect: molecular function
Evidence codes: EXP inferred from experiment; IBA biological aspect of ancestor; IDA direct assay; IEA electronic annotation; IMP mutant phenotype; ISS sequence or structural similarity

Genes annotated directly (25):
- app (approximated): enables, EXP PMID:27692068; IEA; IBA; ISS PMID:18719403
- CG10344 (uncharacterized protein): enables, IEA; IBA; ISS PMID:18719403
- CG12863 (uncharacterized protein): enables, IEA
- CG13029 (uncharacterized protein): enables, IEA; IBA; ISS PMID:18719403
- CG1407 (uncharacterized protein): enables, IEA; IBA; ISS PMID:18719403
- CG17075 (uncharacterized protein): enables, IBA; IEA; ISS PMID:18719403
- CG17195 (uncharacterized protein): enables, IEA; IBA; ISS PMID:18719403
- CG17196 (uncharacterized protein): enables, IEA; IBA; ISS PMID:18719403
- CG17197 (uncharacterized protein): enables, IEA; IBA; ISS PMID:18719403
- CG17198 (uncharacterized protein): enables, IEA; IBA; ISS PMID:18719403
- CG17287 (uncharacterized protein): enables, IEA; IBA; ISS PMID:18719403
- CG18810 (uncharacterized protein): enables, IEA; IBA; ISS PMID:18719403
- CG42566 (uncharacterized protein): enables, IEA
- CG4483 (uncharacterized protein): enables, IEA; IBA; ISS PMID:18719403
- CG4676 (uncharacterized protein): enables, IEA; IBA; ISS PMID:18719403
- CG4956 (uncharacterized protein): enables, IEA; IBA; ISS PMID:18719403
- CG5196 (uncharacterized protein): enables, IEA; IBA; ISS PMID:18719403
- CG5880 (uncharacterized protein): enables, IEA; ISS PMID:18719403
- CG8314 (uncharacterized protein): enables, IEA; IBA; ISS PMID:18719403
- Dnz1 (DNZDHHC/NEW1 zinc finger protein 11): enables, IEA; IBA; ISS PMID:18719403
- Hip14 (Huntingtin-interacting protein 14): enables, IEA; IBA; ISS PMID:18719403
- Patsas (patsas): enables, IEA; ISS PMID:18719403
- rasp (rasp): enables, IMP (has input hh; part of patched ligand maturation) PMID:11486055; IDA (has input spi) PMID:16459296
- Ykt6 (YKT6 v-SNARE): enables, IEA; ISS PMID:15544955
- Zdhhc8 (Zinc finger DHHC-type containing 8): enables, IEA; ISS

GO term: protein-cysteine S-palmitoyltransferase activity
Catalysis of the transfer of a palmitoyl (systematic name, hexadecanoyl) group to a sulfur atom on the cysteine of a protein molecule, in the reaction hexadecanoyl-CoA + L-cysteinyl-[protein] = CoA + S-hexadecanoyl-L-cysteinyl-[protein].
Identifier: GO:0019706
Parent terms: is a palmitoyltransferase activity; is a protein-cysteine S-acyltransferase activity
